Organism: Rattus norvegicus
Source: Rat Genome Database disease ontology annotations
Evidence codes: ISO sequence orthology

Genes annotated directly (1):
- Mc1r (melanocortin 1 receptor): ISO from ClinVar PMID:16463023

Disease: UV-Induced Skin Damage
Identifier: DOID:9002782
Parent terms: is a photosensitivity disease
